Acaryochloris marina MBIC11017: curated Gene Ontology annotations
Source: UniProt-GOA
Evidence codes: ISS sequence or structural similarity

glycerol kinase activity (molecular function, GO:0004370)
- glpK (Glycerol kinase): enables, ISS

glycerol metabolic process (biological process, GO:0006071)
- glpK: involved in, ISS
